Gene set: blindness
Species: Homo sapiens
Database: Harmonizome dataset HPO Gene-Disease Associations
Link: http://compbio.charite.de/hpoweb/showterm?id=HP:0000618
Set type: phenotype
Association: gene-phenotype associations by mapping disease genes to disease phenotypes
Measurement: association by data aggregation

Genes (77):
ABCD1, ADAMTS10, ALMS1, ASPA, ATIC, B3GALNT2, BMP4, CAPN5, CDH3, CEP164, CEP290, CLN3, CNGA3, COL2A1, CRX, CTC1, EIF2B1, EIF2B2, EIF2B3, EIF2B4, EIF2B5, FBN1, FLVCR1, FOXRED1, FRAS1,
FREM2, FZD4, GALC, GJB2, GM2A, GNAS, GRIP1, GUCY2D, HEXA, HEXB, LAMB2, LRAT, LRP5, MFSD8, MTR, MTRR, NAA10, NDP, NDUFA1, NDUFA11, NDUFAF1, NDUFAF2, NDUFAF3, NDUFAF4, NDUFAF5,
NDUFB3, NDUFB9, NDUFS1, NDUFS2, NDUFS3, NDUFS4, NDUFS6, NDUFV1, NDUFV2, NUBPL, OAT, PIK3R2, PLG, PLOD1, POMT1, PPT1, PQBP1, PROS1, RD3, RPE65, SCN1A, SEMA4A, TBC1D24, TCIRG1, TIMM8A,
TMEM67, TNFSF11
